Organism: Homo sapiens
Source: MSigDB 2026.2.Hs, GO cellular component

Members (102):
TBX18 DRAP1 MEN1 SKI JUN GPS2 C1D PRDM10 CTNNB1 TFAP4 RBBP4 LIN54 MXD1 RELB RBL1 AR RBPJ CTBP2 H1-0 CDX2 PRDM16 MDM2 NCOR2 RLIM ARID4A
BIN1 TBX15 KDM1A IL37 ELANE TFDP2 MYC TBL1XR1 CTBP1 E2F6 RBL2 TFDP1 SDR16C5 HOXC9 YWHAB RCOR2 GMNN HDAC2 LIN9 HDAC3 N4BP2L2 GATA1 SMAD3 HDGF CRY2
ZNF224 CCND1 AKIRIN2 MXD4 HDAC1 NR0B2 NR5A2 DDX20 SIN3A MLX TP53 JAZF1 NCOR1 LIN37 TBL1X DEPDC1 HDAC4 LIN52 GFI1 HMGB1 ZFPM1 E2F4 RCOR1 REST CBX5
CORO2A HEY2 SP1 RBBP8 MAX FOXO3 JUND E2F5 MXI1 RCOR3 INSM1 TBL1Y ZNF350 DR1 CTNNBIP1 SPEN SP3 PHF12 MGA MNT PASD1 ZBTB16 GLI3 MIER1 ETV3
MDM4 INSM2

Gene set: GOCC_TRANSCRIPTION_REPRESSOR_COMPLEX
transcription repressor complex
Exact source: GO:0017053
